microRNA set: mir-297
Species: Rattus norvegicus
Database: miEAA, miRBase Family precursor

microRNAs (1):
- rno-mir-297
